Organism: Rattus norvegicus
Source: Gene Ontology annotations
Aspect: molecular function
Evidence codes: IDA direct assay; IEA electronic annotation; ISO sequence orthology; ISS sequence or structural similarity

Genes annotated directly (2):
- Parp1 (poly (ADP-ribose) polymerase 1): enables, IDA (has input Smad3; part of positive regulation of transcription by RNA polymerase II) PMID:22073128
- Jmjd6 (jumonji domain containing 6, arginine demethylase and lysine hydroxylase): enables, ISS; ISO

Genes annotated directly: enables, ISO (5):
- Ddit3 (DNA-damage inducible transcript 3)
- Hif1a (hypoxia inducible factor 1 subunit alpha)
- Myc (MYC proto-oncogene, bHLH transcription factor)
- Stk3 (serine/threonine kinase 3)
- Zfp143 (zinc finger protein 143)

Genes annotated directly: enables, IEA; ISO (6):
- Notch1 (notch receptor 1)
- Nsd3 (nuclear receptor binding SET domain protein 3)
- Elk1 (ETS transcription factor ELK1)
- Bicra (BRD4 interacting chromatin remodeling complex associated protein)
- Sav1 (salvador family WW domain containing protein 1)
- Mbtps2 (membrane-bound transcription factor peptidase, site 2)

GO term: transcription regulator activator activity
A molecular function regulator that increases the activity of a transcription regulator via direct binding and/or post-translational modification.
Identifier: GO:0140537
Parent terms: is a molecular function activator activity
